LSM5 (Homo sapiens): relations recorded in curated interaction databases

LSM5 interacts with AKAP7 (IntAct/BioGRID) [PMID 28514442, 33961781]; ATF2 (BIND) [PMID 15546613]; BAG3 (BioGRID) [PMID 23824909]; C9orf72 (IntAct) [PMID 29950492]; CCND2 (BioGRID) [PMID 27371349]; CLTA (BioGRID) [PMID 35271311]; CPSF7 (BioGRID) [PMID 34133714]; DDIT4L (IntAct/BioGRID) [PMID 32296183]; DDX23 (IntAct/BioGRID) [PMID 28514442]; DHX16 (BioGRID) [PMID 22939629]; E2F1 (BIND) [PMID 11799067]; E2F4 (BIND) [PMID 11799067, 15525513, 15782160]; EXOSC5 (BIND/IntAct/BioGRID/HPRD) [PMID 15231747]; FLI1 (BIND) [PMID 15735734]; GCM1 (BIND) [PMID 15864327]; GTF2B (BioGRID) [PMID 22939629]; H4C1 (BioGRID) [PMID 30804502]; H4C11 (BioGRID) [PMID 30804502]; H4C12 (BioGRID) [PMID 30804502]; H4C13 (BioGRID) [PMID 30804502]; H4C14 (BioGRID) [PMID 30804502]; H4C15 (BioGRID) [PMID 30804502]; H4C16 (BioGRID) [PMID 30804502]; H4C2 (BioGRID) [PMID 30804502]; H4C3 (BioGRID) [PMID 30804502].
LSM5 interacts with H4C4 (BioGRID) [PMID 30804502]; H4C5 (BioGRID) [PMID 30804502]; H4C6 (BioGRID) [PMID 30804502]; H4C8 (BioGRID) [PMID 30804502]; H4C9 (BioGRID) [PMID 30804502]; HAPLN3 (IntAct/BioGRID) [PMID 28514442, 33961781]; HNF4A (BIND) [PMID 14988562]; HNRNPD (BIND/IntAct/BioGRID/HPRD) [PMID 15231747]; HTT (IntAct/BioGRID) [PMID 25959826]; JUN (BIND) [PMID 15546613]; KMT2A (BIND) [PMID 15960974]; LARP4 (BioGRID) [PMID 34133714]; LSM1 (IntAct/DIP/BioGRID/HPRD) [PMID 11920408, 19628699, 28514442, 33961781]; LSM2 (IntAct/DIP/BioGRID/HPRD) [PMID 11920408, 19628699, 22939629, 26344197, 28514442, 33961781 and 1 more]; LSM3 (BIND/IntAct/DIP/BioGRID/HPRD) [PMID 11920408, 15231747, 19628699, 26344197, 28514442, 32296183 and 2 more]; LSM4 (IntAct/DIP/BioGRID/HPRD) [PMID 11920408, 19628699, 22939629, 26344197, 28514442, 29395067 and 2 more]; LSM6 (BIND/IntAct/DIP/BioGRID/HPRD) [PMID 11920408, 15231747, 19628699, 22365833, 22939629, 25416956 and 6 more]; LSM7 (BIND/IntAct/DIP/BioGRID/HPRD) [PMID 11591653, 11920408, 15231747, 19628699, 22365833, 22939629 and 8 more]; LSM8 (IntAct/DIP/BioGRID/HPRD) [PMID 11920408, 19628699, 28514442, 33961781, 35831314]; MAPK6 (IntAct/BioGRID) [PMID 26972000]; MEPCE (IntAct/BioGRID) [PMID 28514442, 29845934, 33961781]; MIF4GD (BioGRID) [PMID 22939629]; NAA38 (BioGRID) [PMID 26344197]; PATL1 (IntAct/BioGRID) [PMID 28514442, 33961781]; PLK3 (IntAct/BioGRID) [PMID 32296183].
LSM5 interacts with POLH (IntAct/BioGRID) [PMID 28514442, 33961781]; POLR2A (BIND) [PMID 15899964]; PPP1R10 (BioGRID) [PMID 22939629]; PRP4K (BioGRID) [PMID 35271311]; PRPF3 (IntAct/BioGRID) [PMID 28514442, 33961781]; PRPF31 (IntAct/BioGRID) [PMID 28514442]; PRPF38B (BioGRID) [PMID 34133714]; PRPF4 (IntAct/BioGRID) [PMID 28514442, 33961781]; PRPF6 (BioGRID) [PMID 33961781]; PRRC2B (BioGRID) [PMID 34133714]; QKI (BioGRID) [PMID 34133714]; RBFOX2 (BioGRID) [PMID 34133714]; RBL2 (BIND) [PMID 15525513]; RBM42 (IntAct/BioGRID) [PMID 28514442, 33961781]; RDH13 (IntAct/BioGRID) [PMID 28514442, 33961781]; RIGI (BioGRID) [PMID 32513696]; RMI2 (BioGRID) [PMID 22939629]; S100B (IntAct/BioGRID) [PMID 28514442, 33961781]; SART1 (IntAct/BioGRID) [PMID 28514442]; SART3 (IntAct/BioGRID) [PMID 28514442, 33961781]; SIM2 (BIND) [PMID 11782478]; SLC16A11 (IntAct) [PMID 28666119]; SMN1 (HPRD) [PMID 10851237]; SMN2 (HPRD) [PMID 10851237]; SNRNP27 (IntAct/BioGRID) [PMID 28514442].
LSM5 interacts with SNRPB (BioGRID) [PMID 33961781]; SNRPC (BioGRID) [PMID 35271311]; SNRPD2 (IntAct/BioGRID) [PMID 28514442, 33961781]; SNRPD3 (BioGRID) [PMID 33961781]; SNRPE (BIND/IntAct/BioGRID/HPRD) [PMID 15231747, 32296183, 33961781, 34133714]; SNRPF (BIND/IntAct/BioGRID/HPRD) [PMID 15231747, 22365833, 25416956, 28514442, 32296183, 33961781 and 1 more]; SNRPN (BioGRID) [PMID 33961781]; SNU13 (IntAct/BioGRID) [PMID 28514442]; SPMIP10 (IntAct/BioGRID) [PMID 32296183]; SPTB (BioGRID) [PMID 22939629]; SUZ12 (BIND) [PMID 15225548]; TAF1 (BIND) [PMID 15899964]; TAPT1 (BioGRID) [PMID 34133714]; TBPL1 (IntAct/BioGRID) [PMID 32296183]; TCL1B (IntAct/BioGRID) [PMID 32296183]; TMCO6 (IntAct/BioGRID) [PMID 28514442, 33961781]; TUT1 (IntAct/BioGRID) [PMID 28514442, 33961781]; UBE3A (BioGRID) [PMID 22939629]; WDR5 (BioGRID) [PMID 33022573]; ZC3H18 (BioGRID) [PMID 29298432]; ZGPAT (IntAct/BioGRID) [PMID 28514442, 33961781]; ZNF511 (IntAct/BioGRID) [PMID 28514442, 33961781]; ZRANB1 (BioGRID) [PMID 35944360].
LSM5 is in a complex with DDX23 (IntAct) [PMID 14681455, 26912367, 30765414, 30975767]; EFTUD2 (IntAct) [PMID 14681455, 26912367, 30765414, 30975767]; LSM1 (CORUM) [PMID 15711010]; LSM2 (IntAct/CORUM) [PMID 10523320, 14681455, 15711010, 26912367, 30765414, 30975767]; LSM3 (IntAct/CORUM) [PMID 10523320, 14681455, 15711010, 26912367, 30765414, 30975767]; LSM4 (IntAct/CORUM) [PMID 10523320, 14681455, 15711010, 26912367, 30765414, 30975767]; LSM6 (IntAct/CORUM) [PMID 10523320, 14681455, 15711010, 26912367, 30765414, 30975767]; LSM7 (IntAct/CORUM) [PMID 10523320, 14681455, 15711010, 26912367, 30765414, 30975767]; LSM8 (IntAct/CORUM) [PMID 10523320, 14681455, 26912367, 30765414, 30975767]; PRPF31 (IntAct) [PMID 14681455, 26912367, 30765414, 30975767]; PRPF4 (IntAct) [PMID 14681455, 26912367, 30765414, 30975767]; PRPF6 (IntAct) [PMID 14681455, 26912367, 30765414, 30975767]; PRPF8 (IntAct) [PMID 14681455, 26912367, 30765414, 30975767]; RBM42 (IntAct) [PMID 14681455, 26912367, 30765414, 30975767]; SART1 (IntAct) [PMID 14681455, 26912367, 30765414, 30975767]; SNRNP200 (IntAct) [PMID 14681455, 26912367, 30765414, 30975767]; SNRNP27 (IntAct) [PMID 14681455, 26912367, 30765414, 30975767]; SNRNP40 (IntAct) [PMID 14681455, 26912367, 30765414, 30975767]; SNRPA (IntAct) [PMID 14681455, 26912367, 30765414, 30975767]; SNRPB (IntAct) [PMID 14681455, 26912367, 30765414, 30975767]; SNRPD1 (IntAct) [PMID 14681455, 26912367, 30765414, 30975767]; SNRPD2 (IntAct) [PMID 14681455, 26912367, 30765414, 30975767]; SNRPD3 (IntAct) [PMID 14681455, 26912367, 30765414, 30975767]; SNRPE (IntAct) [PMID 14681455, 26912367, 30765414, 30975767]; SNRPF (IntAct) [PMID 14681455, 26912367, 30765414, 30975767].
LSM5 is in a complex with SNRPG (IntAct) [PMID 14681455, 26912367, 30765414, 30975767]; SNU13 (IntAct) [PMID 14681455, 26912367, 30765414, 30975767]; TXNL4A (IntAct) [PMID 14681455, 26912367, 30765414, 30975767]; USP39 (IntAct) [PMID 14681455, 26912367, 30765414, 30975767].